Organism: Homo sapiens
Source: Probes & Drugs

Targets (27):
- GABRD (gamma-aminobutyric acid type A receptor subunit delta): biochemical pActivity 4.11
- CCNB1 (cyclin B1): biochemical pActivity 4.84
- GABRA2 (gamma-aminobutyric acid type A receptor subunit alpha2): biochemical pActivity 4.11
- GABRA3 (gamma-aminobutyric acid type A receptor subunit alpha3): biochemical pActivity 4.11
- GABRP (gamma-aminobutyric acid type A receptor subunit pi): biochemical pActivity 4.11
- GAPDH (glyceraldehyde-3-phosphate dehydrogenase): biochemical pActivity 4.39
- XDH (xanthine dehydrogenase): biochemical pActivity 4.25
- GABRA1 (gamma-aminobutyric acid type A receptor subunit alpha1): biochemical pActivity 4.11
- CYP1A2 (cytochrome P450 family 1 subfamily A member 2): biochemical pActivity 4.59
- GABRA5 (gamma-aminobutyric acid type A receptor subunit alpha5): biochemical pActivity 4.11
- GABRA6 (gamma-aminobutyric acid type A receptor subunit alpha6): biochemical pActivity 4.11
- CDK1 (cyclin dependent kinase 1): biochemical pActivity 4.84
- GABRG1 (gamma-aminobutyric acid type A receptor subunit gamma1): biochemical pActivity 4.11
- CGAS (cyclic GMP-AMP synthase): inhibitor; biochemical pActivity 5.4
- GABRG3 (gamma-aminobutyric acid type A receptor subunit gamma3): biochemical pActivity 4.11
- GABRE (gamma-aminobutyric acid type A receptor subunit epsilon): biochemical pActivity 4.11
- GABRB3 (gamma-aminobutyric acid type A receptor subunit beta3): biochemical pActivity 4.11
- GABRG2 (gamma-aminobutyric acid type A receptor subunit gamma2): biochemical pActivity 4.11
- PLK1 (polo like kinase 1): biochemical pActivity 5.44
- GABRQ (gamma-aminobutyric acid type A receptor subunit theta): biochemical pActivity 4.11
- GABRB2 (gamma-aminobutyric acid type A receptor subunit beta2): biochemical pActivity 4.11
- KDM1A (lysine demethylase 1A): biochemical pActivity 5.52; cellular pActivity 5.52
- GABRA4 (gamma-aminobutyric acid type A receptor subunit alpha4): biochemical pActivity 4.11
- REP: biochemical pActivity 4.94; cellular pActivity 4.96
- PREP (prolyl endopeptidase): biochemical pActivity 4.92
- ABCC2 (ATP binding cassette subfamily C member 2): biochemical pActivity 5.1
- GABRB1 (gamma-aminobutyric acid type A receptor subunit beta1): biochemical pActivity 4.11

Compound: BAICALIN
